# regulation of double-strand break repair via homologous recombination (GO:0010569)

Organism: Danio rerio
Source: FishEnrichr library GO Biological Process 2018
Set type: genes annotated to a Gene Ontology biological process

Genes (14):
- blm (BLM RecQ like helicase)
- fancb (FA complementation group B)
- fbh1 (F-box DNA helicase 1)
- fign (fidgetin)
- fignl1 (fidgetin like 1)
- helb (DNA helicase B)
- mms19 (MMS19 homolog, cytosolic iron-sulfur assembly component)
- mrnip (MRN complex interacting protein)
- parpbp (PARP1 binding protein)
- recql5 (RecQ helicase-like 5)
- rmi2 (RecQ mediated genome instability 2)
- rtel1 (regulator of telomere elongation helicase 1)
- si:dkey-157g16
- terf2ip (telomeric repeat binding factor 2, interacting protein)
